Transcription factor: ISX (intestine specific homeobox)
Species: Homo sapiens
Database: ChEA3 tissue library, breast
Content: genes co-expressed with the factor in samples of this tissue

Co-expressed genes (300):
VN1R9P ATP5PBP2 OR10G9 RP11-524L6.2 NOS2P2 OR10G4 GOLGA8F TTC24 BRD7P5 SMIM23 HNRNPA1P45 CRYGA RP11-983C2.1 KRTAP13-5P RP11-467P22.5 RFPL4AP5 DUSP12P1 SSU72L3 RP11-104D21.1 RTL3 RP11-524L6.3 MLN OR1AA1P GOLGA8G OR4B2P
ARAFP1 RPL7L1P7 LINC00265-3P SLC2AXP1 CTC-459F4.7 MTCL1P1 CTB-83J4.3 RP11-750I4.2 AC009892.5 ARHGAP9 CEACAMP1 RP11-101E5.2 HCG19P EIF4E2P1 IGHVII-51-2 SLC25A1P3 RP11-529O20.2 CENPVL3 SSU72L4 RP11-107P7.2 RP11-109N23.1 IL17A RP13-225O21.5 AC007253.1 RP11-612J15.3
CDRT15P5 POLD2P1 NUTF2P2 AC024082.3 CER1 RP11-346J10.2 AC079325.5 CTD-2230M5.3 TRBV5-8 OR4C15 ACTN4P1 CTRC UBL5P3 VN1R34P RP11-149P14.1 AC097359.2 CTB-47B8.5 OR4A13P RP11-419N10.5 EIF4BP1 AL591704.9 RP11-60C6.5 CCNL2P1 EEF1GP6 AC008984.5
XIRP1 RP11-61D1.3 RPSAP6 OR2A15P RP11-455J15.1 TRBV12-2 POLR2J2 RP11-25J3.2 OR4F8P CST8 RP3-388M5.8 CPXCR1 RP11-448N11.1 KRT16P1 RP11-656A10.1 FERD3L UTF1 AC105052.1 UNC93A TPMTP4 ACP7 PHLDB3 ELOCP23 AKAP14 FAM86GP
SPATA31A6 RP11-713P14.1 TFAP2E CTD-2526L21.2 GOLGA8UP FOXS1 INCA1 AC083760.1 RP11-185N2.1 ANKRD34B PSMA8 PRSS44P OR52E3P RP11-107P7.6 CXXC1P1 NUTF2P6 CTB-52I2.3 HMGN2P41 DEFB135 INSYN2B RP11-7G12.2 RBMX2P1 RPL7P52 CTC-457E21.4 RP11-82K18.2
LL0XNC01-39B3.1 DEFA11P RP11-109N23.6 VN1R8P SLAMF6P1 GUSBP8 RP11-493E3.2 RP11-241N4.2 PRSS42P RPL7P40 CTC-457E21.5 NPM1P28 OR2J4P IGHV8-51-1 CACNA1S RP11-701B6.1 RP11-98L5.4 RP11-169D4.3 RPS10P21 AC004953.1 OR5AO1P RP11-40H20.5 RP11-327P2.7 GRM5 OR11K1P
DEFB108C BIN2P2 RPL21P8 NAT8 RP11-1259L22.2 MRPL51P2 OR4C16 ARL2BPP4 GS1-466O4.5 PPP1R2C CH17-60O17.1 XXBAC-BPGBPG34I8.1 OR10G7 RP11-123M21.2 RP11-795H16.2 RPL7P61 RP5-890O15.3 ZNF771 SLC25A1P1 RP11-45P15.2 AC093698.1 KRT18P60 HNRNPA3P13 RP11-451H23.2 NTF6G
HCFC2P1 KLF8P1 FAM187B ADAM20 IFNA17 RP11-476B13.2 RP11-272L13.2 HMGB1P48 KRT16P3 RBMXP2 TRBV7-8 CTD-2331H12.5 RPS15AP34 IFNL3P1 CTD-3116E22.6 AC005477.1 KRT8P1 RP11-588H23.5 ARRB2 MTND1P22 RETREG2 RP11-74D3.2 LCORL RP11-479F13.1 ZNF733P
RP11-136I13.2 BCO1 CTD-2026D20.3 RP11-229P13.27 KNDC1 RP5-849H19.2 HEXIM1 BCAP31P1 RP11-684B2.5 IGHV3-52 RP11-134L4.2 DACH2 LPA ELK1 SAP18P1 KCNG1 RP11-144A16.3 FOXN1 RPLP0P11 RP11-429H5.1 SPDYE7P ISL1 TCL1B RP11-346J10.3 LY6G5C
PRSS45P AC092835.2 SPATA31A7 RP11-560O20.1 RP11-132J14.3 RP3-432I18.1 RP11-355K23B.1 RP4-597N16.1 RP11-483E23.4 DCDC2C PAICSP5 TIMP4 ACTR3BP5 OPRL1 OR1L4 IGHV3-50 HIGD1AP4 APLNR CTD-2021A8.3 SENP3 ATP5MGP4 JUND CTD-2325K12.1 RP11-101E19.7 RP1-232L24.2
PRAMEF27 SLC25A5P6 RP11-706C16.13 C2orf69P4 TLCD5 KB-1396H2.2 CALHM5 RP11-76E16.2 IGHV3OR16-13 RP11-744K17.3 FAM86LP VWA2 KIF26B TMPRSS11BNL EMX1 RP11-1152B5.1 RP11-526D8.7 CTD-2313N18.8 RPL21P126 HCG27 ALAS1 RP11-380N8.6 RP11-347H15.1 RP11-864J10.2 RP11-139F4.2
AC011290.5 CPT1C UNC93B4 PNPT1P1 CGB3 RP11-736G13.2 SLC30A3 DUX4L45 MGAT4D RP11-296L22.7 ACE2 POP4 LBX2 CTC-235G5.2 TUBB4BP7 SLC9B1 AC004899.3 RP11-290L7.5 IMMP1LP1 MRPS21P7 RP11-133K1.1 PLEKHA1 VN1R7P KIF6 DELEC1
